Gene list: layer 5 of OCx
Species: Mus musculus (genes given as human orthologs)
Database: Harmonizome dataset Allen Brain Atlas Adult Mouse Brain Tissue Gene Expression Profiles
Set type: tissue
Association: gene-tissue associations by differential expression of gene across tissues
Measurement: gene expression by in situ hybridization

High expression (255):
ALDOA, ZNF175, GPI, PPID, SNCB, ATP1A1, HMGCR, SLC14A2, IFITM5, SPAM1, TG, LAMC2, OR13A1, SCN1B, DNAH10, MYBL1, ASAP1, ADNP2, PPP1R3B, NUDT17, CCN1, STX1B, BHLHE40, HEATR3, FGF5,
FHIP1B, PIM3, TRIB1, DUSP3, PFKP, MED14, SMYD5, NPNT, IL23A, RAB11FIP4, ANG, FGF6, IGSF9B, DENND5B, RAB6B, VPS13A, IER5, CCAR2, R3HDM2, PKNOX2, LOC100129924, FRMD6, SLC28A1, C2orf80, CREBBP,
DHH, UBTD2, TBC1D30, PDLIM1, HKDC1, LYRM1, NAT2, ACYP1, KIF2C, GLT8D2, PRND, TET3, VTI1A, DLGAP1, STEEP1, BORCS6, POLR2H, SPATA2, ATRIP, GATD1, SYTL2, LINGO1, ARC, POLI, CDH12,
UNC13A, BTBD8, GPHB5, SLITRK1, FADD, DIRAS2, SKA1, PTK2, TOP2B, DCTN6, EGR3, ACOT9, SOX18, AKAP7, BMERB1, CD34, CAMP, CAPN13, LDHA, PLD1, DUSP6, HOXD12, PRCP, SLC39A8, IL17RA,
MTA1, OR2C1, NRN1, GALNT9, MSRB1, ZFP37, FOS, LDB2, SLC6A16, ZYG11A, SMPDL3B, PHF24, LPCAT4, CFAP251, CAMK2A, IGFN1, DHPS, DMRT2, ING2, BCL2L14, BOLL, MEF2D, MTERF2, DKK3, COX20,
GPR87, CDH19, MYLK3, PIGH, LHX9, TRIM32, PIP5K1C, NR4A1, PPM1H, OBP2B, INSM2, SMTNL1, OR4K2, H2BW2, BPIFB2, NOC4L, NSL1, IGFBP4, MYL4, DACH2, TRIM54, WDR83, EGR1, NR4A3, SUMO2,
PITX3, MAFF, PSD3, GLMN, FOSB, EGR2, CNTN3, TMEM44, PLEKHA4, DCLK1, VOPP1, MAPK10, OSBPL10, MIMS2, PER1, ETV5, BCL7A, PPME1, DLG1, POLG, LSM6, TBR1, LRATD2, ZNF334, ZBTB16,
RPSA, PDZRN3, SUN1, STRN4, ARL4D, ESF1, SLC60A1, TMEM151A, CYB5R2, KBTBD4, PFKM, GSC2, KLF15, PHF21B, POU5F2, POPDC2, DTWD1, FMR1, SAP30BP, BBLN, KLF9, RPE65, ARHGAP32, AP4S1, TMEM200A,
RFX2, ACVR1B, STARD8, YBX3, GRK6, KCNB1, EID2, ZNF606, ZDHHC16, MCL1, LOC102723903, TICAM2, SATB2, JSRP1, DCBLD2, MRPS17, SLC25A46, DPP10, PGM2L1, CSNK1G3, PSMG2, LY6E, CLEC18B, GABRG2, CLK3,
BRINP1, CORO1A, ENGASE, CHMP7, DHX16, GALNT7, DUSP14, PSMC3IP, LARP4B, UQCC4, C1R, CDKL5, SLC39A10, FEZF2, GALE, JCAD, BANP, CSRNP3, DNAJC28, NUDT16L1, ZNF426, SSTR4, CCKBR, MAP3K5, LRRC4C,
SATB1, LGALSL, TANC2, LIPG, DNAJB5

Low expression (371):
PIGV, SLC39A12, ABCG2, MBD5, GPN3, ZNF780A, FMO5, CDH17, LRCH1, DCBLD1, FAM217A, CIDEB, STEAP4, IRF1, TFAP2E, CCDC177, SGPP1, LOC730159, DNASE2, TMPRSS12, GPC4, ZDHHC12, NLRP9, DTNA, SNORC,
TMPRSS6, CDC42EP5, CDK1, CRABP1, MED8, PARVA, PDGFRL, PANX3, GBA1, NLRC5, APOOL, GLO1, RPL12, ATM, BMP2K, IFT52, GMDS, ANKRD65, CFAP206, TGFBR2, AIF1L, SLC6A4, TMPRSS11A, SLC16A4, TMUB1,
DOCK5, OR2T6, SLC25A24, GALM, TCN2, MYO1H, C11orf97, STAB1, TMEM176A, FBXO43, HAS1, ATP2C2, ZNF618, PLCH1, EDDM3B, TMEM207, MKRN1, GJB5, TBXAS1, MEIG1, ACADSB, ENOX2, CYP26A1, CLHC1, SLC5A11,
NEDD1, DGKA, WDR55, DLK1, MYLK, AHSG, MMP9, STK32A, SLC41A3, CR2, CYP2E1, RNF128, GPRC5A, LRRC8E, ELMO3, PTS, FCGRT, ZC2HC1C, CAPZA3, CATSPERB, GFAP, EPGN, SLC6A13, SPAG1, UPK1B,
CFAP418, MORC4, IZUMO1, TMEM186, OR4C3, COL4A4, NUF2, KCNK13, CLN3, CD74, ZNF502, ZBTB20, SERPING1, APOE, PRDM6, KCNJ13, LRRC1, CPSF4L, MS4A13, ENO4, KIF12, GHDC, WFDC5, POLR3E, RNF223,
ALS2, AXIN1, CD96, H1-8, HDC, HSD17B2, DDC, TXNIP, ANGPTL4, EN1, MIP, AXDND1, CCDC78, GLB1L3, ALDH16A1, DPY19L4, MAOB, TANC1, SLFNL1, SLC67A2, TSPAN4, GPX7, TBC1D4, SDC2, PLIN1,
VPS50, AKAP8, EPX, PRR5L, ARMC2, CMTM8, PCBP3, NUP210L, SMIM8, SLC67A1, DIPK1C, COL11A1, DBI, GSDME, HAND1, KRT28, TMCC3, ADH1C, IRGM, CST3, OR52J3, COLEC12, SEMA3D, COMTD1, NUBPL,
P2RY1, PGM1, GUCY2F, UGT2B17, CDKN2A, LARP7, SDC4, TMEM35A, ANKFN1, HDAC10, MBTD1, RAB34, AMDHD2, KCTD9, PLA2G4A, TAP1, HLA-DQA1, SVOPL, FOXA1, ERCC6L, BLTP2, MRPS5, RYR3, AQP4, CCRL2,
CDKAL1, OMP, OR4C45, SIGLEC1, SRPRA, ITIH5, OVCA2, PAK2, COL5A2, AQP1, GCNT3, MZT2A, MBOAT1, EMC9, TAS2R60, DCTD, MYH7, RWDD2B, ABCC6, SCGB3A2, WFDC8, GPR65, CCNA1, TMX1, TCTA,
METTL21A, PRLR, VEGFD, AIMP2, C20orf96, ACTN2, ABRACL, CRABP2, ARHGAP22, CEP192, ETAA1, SLC26A5, MMUT, SNX20, AGPAT3, IL13RA2, ANKRD2, ENTPD8, ELOF1, MEP1B, CD300LG, ALDH1L2, RPP21, SCAPER, CEP120,
PKD2L2, TLR2, EXO5, FXYD3, ART4, ARL14, ATG4A, AIF1, HEPHL1, EXOSC3, GMPS, UNC13D, SLC25A32, ACAA2, RFTN1, USP54, HOOK3, SNX22, PTRHD1, CREB3L2, MIMS1, PTTG1IP, FLT1, KLF11, AXL,
VIT, AVPR2, CCT2, CASKIN2, NDUFAF1, TAPBPL, SERPINA3, IL1B, REC8, RFK, AVIL, CASS4, HOXD10, FGB, MEPCE, SLC6A12, PAG1, QKI, SLC33A1, LILRB3, LRMDA, RPS13, TFF3, SLC5A3, REPS1,
TEX35, SREBF1, NECAB2, KCNG2, PFN4, PAX9, NGDN, FBXL21P, CISD2, KRT26, FOXA3, TGFB2, MDC1, FIGN, ADCY5, IGF2, GJB1, SLC2A9, COL9A1, ENTPD2, TACR3, TRAPPC5, COPA, ABCD4, ITPK1,
SLC22A8, D2HGDH, GPR137, TAS2R42, POLR2B, SERPIND1, DAAM1, DIS3L, NRG4, PLD2, TMEM101, OSR2, SPP1, TYW5, CMTM7, CD69, RAF1, SELENOV, EFS, SPARC, MS4A3, LEF1, AMPD3, LHFPL3, WNT4,
CFD, AHCY, SEC31B, SLC6A14, BBS2, MYOZ1, ECH1, MRPS22, ATF3, SELENOP, SLC23A3, GBP2, NUDT21, PAQR6, AMBN, GTF2H2, FBXL4, CLPTM1, MAGT1, PDE6H, CDH5
